Organism: Mus musculus (genes given as human orthologs)
Source: Harmonizome dataset MPO Gene-Phenotype Associations
Set type: phenotype
Association: gene-phenotype associations from phenotyping studies of knockout mice
Measurement: association by various assays depending on phenotype

Genes (110):
- ABI2 (abl interactor 2)
- AKT3 (AKT serine/threonine kinase 3)
- ANK2 (ankyrin 2)
- AP4E1 (adaptor related protein complex 4 subunit epsilon 1)
- APP (amyloid beta precursor protein)
- ARHGAP35 (Rho GTPase activating protein 35)
- ARHGAP5 (Rho GTPase activating protein 5)
- ARX (aristaless related homeobox)
- ATR (ATR checkpoint kinase)
- BHLHE22 (basic helix-loop-helix family member e22)
- CABLES1 (Cdk5 and Abl enzyme substrate 1)
- CANX (calnexin)
- CASP9 (caspase 9)
- CD81 (CD81 molecule)
- CDK5R1 (cyclin dependent kinase 5 regulatory subunit 1)
- CELSR3 (cadherin EGF LAG seven-pass G-type receptor 3)
- CHD7 (chromodomain helicase DNA binding protein 7)
- CLCN2 (chloride voltage-gated channel 2)
- CLIP2 (CAP-Gly domain containing linker protein 2)
- CNTNAP2 (contactin associated protein 2)
- COMMD3-BMI1 (COMMD3-BMI1 readthrough)
- CTNNB1 (catenin beta 1)
- DCC (DCC netrin 1 receptor)
- DCLK1 (doublecortin like kinase 1)
- DHCR7 (7-dehydrocholesterol reductase)
- DRAXIN (dorsal inhibitory axon guidance protein)
- EBF1 (EBF transcription factor 1)
- EFNB1 (ephrin B1)
- EFNB2 (ephrin B2)
- EIF4H (eukaryotic translation initiation factor 4H)
- EMX1 (empty spiracles homeobox 1)
- EMX2 (empty spiracles homeobox 2)
- EN1 (engrailed homeobox 1)
- ENAH (ENAH actin regulator)
- EPHA4 (EPH receptor A4)
- EPHB2 (EPH receptor B2)
- FBXO45 (F-box protein 45)
- FEZF2 (FEZ family zinc finger 2)
- FGF2 (fibroblast growth factor 2)
- FGFR2 (fibroblast growth factor receptor 2)
- FOXC1 (forkhead box C1)
- FYN (FYN proto-oncogene, Src family tyrosine kinase)
- FZD3 (frizzled class receptor 3)
- GALC (galactosylceramidase)
- GFAP (glial fibrillary acidic protein)
- GLI3 (GLI family zinc finger 3)
- HESX1 (HESX homeobox 1)
- HSF1 (heat shock transcription factor 1)
- HSPA5 (heat shock protein family A (Hsp70) member 5)
- HTT (huntingtin)
- ITSN1 (intersectin 1)
- KIF1B (kinesin family member 1B)
- KLF7 (KLF transcription factor 7)
- LHX5 (LIM homeobox 5)
- LRP2 (LDL receptor related protein 2)
- LYNX1 (Ly6/neurotoxin 1)
- MAN2C1 (mannosidase alpha class 2C member 1)
- MAP1B (microtubule associated protein 1B)
- MAP3K12 (mitogen-activated protein kinase kinase kinase 12)
- MAPK8IP3 (mitogen-activated protein kinase 8 interacting protein 3)
- MARCHF7 (membrane associated ring-CH-type finger 7)
- MARCKS (myristoylated alanine rich protein kinase C substrate)
- MARCKSL1 (MARCKS like 1)
- MID1 (midline 1)
- MSI1 (musashi RNA binding protein 1)
- MSX1 (msh homeobox 1)
- MYCBP2 (MYC binding protein 2)
- NAPA (NSF attachment protein alpha)
- NDST1 (N-deacetylase and N-sulfotransferase 1)
- NFIA (nuclear factor I A)
- NFIB (nuclear factor I B)
- NFIX (nuclear factor I X)
- NIPBL (NIPBL cohesin loading factor)
- NOS2 (nitric oxide synthase 2)
- NPAS3 (neuronal PAS domain protein 3)
- NPC1 (NPC intracellular cholesterol transporter 1)
- NR2E1 (nuclear receptor subfamily 2 group E member 1)
- NR2F1 (nuclear receptor subfamily 2 group F member 1)
- NRP1 (neuropilin 1)
- NRP2 (neuropilin 2)
- NTN1 (netrin 1)
- PAX2 (paired box 2)
- PAX6 (paired box 6)
- PFDN1 (prefoldin subunit 1)
- PLXNA4 (plexin A4)
- PRDM8 (PR/SET domain 8)
- ROBO1 (roundabout guidance receptor 1)
- ROBO3 (roundabout guidance receptor 3)
- RPGRIP1L (RPGRIP1 like)
- SEMA3B (semaphorin 3B)
- SEMA3F (semaphorin 3F)
- SLC12A6 (solute carrier family 12 member 6)
- SLC17A5 (solute carrier family 17 member 5)
- SOX2 (SRY-box transcription factor 2)
- SOX3 (SRY-box transcription factor 3)
- SUZ12 (SUZ12 polycomb repressive complex 2 subunit)
- TERT (telomerase reverse transcriptase)
- TMEM67 (transmembrane protein 67)
- TSKU (tsukushi, small leucine rich proteoglycan)
- TUBB2B (tubulin beta 2B class IIb)
- TUBB3 (tubulin beta 3 class III)
- ULK4 (unc-51 like kinase 4)
- USP14 (ubiquitin specific peptidase 14)
- VANGL2 (VANGL planar cell polarity protein 2)
- VAX1 (ventral anterior homeobox 1)
- WASF1 (WASP family member 1)
- WDR47 (WD repeat domain 47)
- ZDHHC13 (zDHHC palmitoyltransferase 13)
- ZIC2 (Zic family zinc finger 2)
- ZNF423 (zinc finger protein 423)

Gene list: abnormal brain commissure morphology
any structural anomaly of any of the nerve fiber tracts that span the longitudinal fissure between the cerebral and/or cerebellar hemispheres of the brain (Mammalian Phenotype Ontology, MP_0002199)
Link: http://www.informatics.jax.org/searches/Phat.cgi?id=MP:0002199
